Organism: Homo sapiens
Source: Enrichr library BioPlex 2017
Set type: proteins that physically interact with the named protein or belong to its complex
Resource: http://bioplex.hms.harvard.edu/

Genes (13):
CCNA2, CCND1, CCND2, CCND3, CCNE2, CDK1, CDK14, CDK2, CDK3, CDK4, CDK6, CKS1B, PCNA

Gene set: CDKN1A
